irf3
Homo sapiens, Harmonizome dataset GeneRIF Biological Term Annotations

interferon regulatory factor 3. This gene encodes a member of the interferon regulatory transcription factor (IRF) family. The encoded protein is found in an inactive cytoplasmic form that upon serine/threonine phosphorylation forms a complex with CREBBP. This complex translocates to the nucleus and activates the transcription of interferons alpha and beta, as well as other interferon-induced genes. Alternatively spliced transcript variants encoding multiple isoforms have been observed for this gene. [provided by RefSeq, Nov 2011] (NCBI Entrez Gene Database, 3661)

Set type: biological term
Association: gene-biological term associations from literature-supported statements describing functions of genes
Measurement: association by literature curation

Genes (83):
ADAR, ATF2, ATF3, AZI2, B2M, BAX, CASP3, CASP8, CCL5, CD14, CREBBP, CXCL10, DDX3X, E2F1, EIF2AK2, EP300, FOXO1, GLRX, GSK3B, HERC5, HMGA2, HSP90AA1, IDO1, IFIH1, IFN1@,
IFNA1, IFNB1, IFNL1, IFNL2, IFNL3, IKBKE, IKBKG, IL12B, IL23A, IRF3, IRF4, IRF5, IRF7, IRF8, ISG15, JUN, LGALS9, MAP3K7, MAP3K8, MAPK14, MAVS, MTOR, MX1, NFKB1, NR2C2,
PIAS1, PIK3CA, PMAIP1, PPM1B, PRKDC, RAB11A, RBCK1, RELA, RIGI, RIOK3, RIPK1, RRAS, SENP2, SIKE1, SP1, SP3, SRC, STING1, SUMO2, SYK, TBK1, TICAM1, TLR2, TLR3, TLR4,
TNF, TP53, TREX1, TRIM21, UBE2D1, ZBP1, ZC3HAV1, ZNF143
